# kcnj10

Organism: Homo sapiens
Source: Harmonizome dataset GeneRIF Biological Term Annotations
Set type: biological term
Association: gene-biological term associations from literature-supported statements describing functions of genes
Measurement: association by literature curation

potassium channel, inwardly rectifying subfamily J, member 10. This gene encodes a member of the inward rectifier-type potassium channel family, characterized by having a greater tendency to allow potassium to flow into, rather than out of, a cell. The encoded protein may form a heterodimer with another potassium channel protein and may be responsible for the potassium buffering action of glial cells in the brain. Mutations in this gene have been associated with seizure susceptibility of common idiopathic generalized epilepsy syndromes. [provided by RefSeq, Jul 2008] (NCBI Entrez Gene Database, 3766)

Genes (6):
- FOXI1 (forkhead box I1)
- KCNJ10 (potassium inwardly rectifying channel subfamily J member 10)
- KCNJ16 (potassium inwardly rectifying channel subfamily J member 16)
- MIR205 (microRNA 205)
- SLC26A4 (solute carrier family 26 member 4)
- SRC (SRC proto-oncogene, non-receptor tyrosine kinase)
